Set: uv1(WBbt:0006791)
Species: Caenorhabditis elegans
Database: WormEnrichr library Anatomic Associations WormBase 2018
Set type: genes associated with an anatomical structure

Genes (29):
- ags-3 (Activator of G protein signaling;TPR_REGION domain-containing protein;Tetratricopeptide repeat protein 28)
- dcar-1 (G-protein coupled receptors family 1 profile domain-containing protein)
- egl-38 (Paired box protein 5 homolog)
- flp-11 (SPLDEEDFAPESPLQ-amide)
- flp-22 (SPSAKWMRF-amide 3)
- gly-2 (Alpha-1,6-mannosylglycoprotein 6-beta-N-acetylglucosaminyltransferase)
- hid-1 (Protein HID1)
- hsp-43 (SHSP domain-containing protein)
- ida-1 (Receptor-type tyrosine-protein phosphatase-like ida-1)
- kcc-2 (K+/Cl-Cotransporter)
- let-23 (Receptor tyrosine-protein kinase let-23;receptor protein-tyrosine kinase)
- lev-8 (AcetylCholine Receptor)
- lgc-55 (Ligand-Gated ion Channel)
- lin-11 (Protein lin-11)
- mua-6 (Intermediate filament protein ifa-2)
- nhr-40 (Nuclear hormone receptor family member nhr-40)
- nhr-60 (Nuclear hormone receptor family member nhr-60)
- nlp-7 (Neuropeptide-like protein 7)
- nud-1 (Nuclear migration protein nudC)
- ocr-2 (Ion transport domain-containing protein)
- ocr-4 (Ion transport domain-containing protein)
- sek-1 (Dual specificity mitogen-activated protein kinase kinase sek-1)
- smf-1 (NRAMP-like transporter smf-1)
- snt-1 (C2 domain-containing protein;Synaptotagmin-1)
- tdc-1 (Tyrosine decarboxylase)
- unc-11 (Phosphatidylinositol-binding clathrin assembly protein unc-11)
- unc-31 (Calcium-dependent secretion activator)
- unc-64 (Syntaxin-1A homolog)
- unc-73 (CRAL-TRIO domain-containing protein;DH domain-containing protein;Rho guanine nucleotide exchange factor 26;Triple functional domain protein)
